Organism: Danio rerio
Source: FishEnrichr library GO Biological Process GeneRIF Predicted zscore
Set type: genes predicted for the term from their co-expression with genes already linked to it

Genes (61):
asic4a, asic4b, bdh2, cacna1aa, calb2b, cdh2, dkk1b, efnb2b, evx2, ewsr1a, fez1, fezf2, foxi3a, fus, gata2a, gbx2, gcm2, hmx1, inab, irx4a, isl1a, isl2a, kcnn1b, kctd15a, lft2,
mab21l1, meis3, msgn1, ncam1a, npas4a, nr2f1a, nr2f2, otpa, otpb, otx2b, pax6a, pax6b, pitx3, ptmab, rax, robo2, shox, shox2, six3a, six3b, six7, slc12a10.2, slc6a9, smarcd3b, sox32,
sox4a, sox4b, sox5, tbx2a, tbx2b, tcf7l2, tet3, tfap2a, tfap2c, tox, vsx2

Gene set: forebrain cell migration (GO:0021885)
